microRNA: gga-miR-6714-3p
Species: Gallus gallus
Database: miRDB v6.0
Method: targets predicted by MirTarget, scored from 50 to 100; a score above 80 is most likely real

Predicted targets, score 80 to 90 (49):
ADAM10 ARHGAP6 CDK6 CFAP57 CHST3 CHST6 CLEC16A CPSF3 CTNND2 DCLK1 DNAJA1 DPH5 EHF EIF3H ELOVL6 EPHA5 EPS15 FER FOXO3 FREM2 GAS7 GUSB LARP4 LOC107049453 LOC425137
MYO16 OTUD7A OVOA PROS1 PSTPIP1 RAD51B RBFOX1 RBPJ REEP3 SBDS SCAF8 SPIA4 ST6GALNAC5 TCF12 TCP11X2 TDG TRPC4 TSNARE1 U2SURP USP7 VIM WDFY3 WDR33 XPO1

Predicted targets, score 90 to 100 (13):
ARHGAP18, CAPN1, CMTM7, DLG5, FAM162B, GNB1L, MAPK14, ST3GAL6, TMEM33, TNS3, UBE2F, VIRMA, XKR6

Transcript models since retired from RefSeq, score 80 or more (42):
- XM_015295708
- XM_015279003
- XM_004945340
- XM_015287083
- XM_015295740
- XM_015282263
- XM_015292614
- XM_015295676
- XM_015295220
- XM_015286232
- XM_015285922
- XM_015292618
- XM_004945338
- XM_015289164
- XM_015287355
- XM_422312
- XM_015287082
- XM_015294589
- XM_015294594
- XM_015286234
- XM_004940801
- XM_413733
- XM_015278767
- XM_015287084
- XM_015291944
- XM_015294593
- XM_015295215
- XM_015292613
- XM_004945336
- XM_015295674
- XM_015294595
- XM_015278478
- XM_015289269
- XM_015292615
- XM_015295701
- XM_015295729
- XM_015295716
- XM_015280621
- XM_015279004
- XM_015285558
- XM_015287081
- XM_015295703
